Organism: Homo sapiens
Source: Harmonizome dataset COSMIC Cell Line Gene Mutation Profiles
Set type: cell line
Association: gene-cell line associations by mutation of gene in cell line
Measurement: gene mutation by data aggregation

Genes (705):
ABCA10, ABCA6, ABCC8, ABI3BP, ABLIM2, ACACB, ACE, ACSM2B, ACSS3, ACVR1B, ADAM12, ADAM2, ADAM23, ADAM7, ADAMTS1, ADAMTS12, ADAMTS16, ADAMTS2, ADAMTS20, ADAMTS3, ADAMTS5, ADGRB2, AGL, AGPAT5, AHNAK,
AIFM3, AKAP6, AKR1C1, ALDH1L1, ALG13, ANKRD12, ANKRD20A4P, ANKRD24, ANKRD30BL, APOB, ARAP1, ARAP2, ARHGAP24, ARHGEF17, ARHGEF35, ARHGEF38, ARID1A, ARID3B, ASB2, ASIC4, ASPH, ASTE1, ASTN1, ATAD3B, ATG2A,
ATOSA, ATP10A, ATP10B, ATP12A, ATP13A3, ATP13A4, ATP13A5, ATP2A1, ATXN2L, AVL9, BARD1, BBS1, BCAS1, BCKDHB, BICD2, BLMH, BLTP3A, BMPER, BRCA2, BRIP1, CACNA1B, CACNA1D, CACNA1E, CACNA1S, CACNG5,
CACNG7, CAPN8, CARD11, CASP10, CASP8AP2, CC2D2B, CCDC146, CCDC15, CCDC89, CCNG2, CCT4, CD163L1, CD1C, CDH10, CDH23, CDO1, CELSR2, CEP350, CFHR2, CHAF1A, CHN2, CHODL, CHRM5, CMA1, CMTR1,
CMYA5, CNTD1, COA3, COL11A1, COL12A1, COL18A1, COL20A1, COL21A1, COL4A1, COL6A6, COLEC11, COMMD1, CORO6, CPXM2, CRISP3, CRYBG1, CSMD3, CSN1S1, CSN2, CTNNA3, CTTNBP2, CUBN, CUX1, CWF19L2, CXADR,
CYP4A22, CYP4F8, CYP4V2, CYP4X1, DAB2, DACH1, DCAF5, DCD, DCHS2, DCLRE1A, DDX12P, DDX24, DDX3X, DDX6, DENND2B, DGKG, DGKI, DHX37, DIDO1, DLG5, DLGAP2, DLL3, DLX4, DLX5, DMBT1,
DMBX1, DNAH11, DNAH17, DNAH9, DNAI2, DNAJC2, DOCK10, DPEP1, DPP10, DRC1, DRD3, DRP2, DSCAM, DTNA, DTNBP1, DUSP15, EBF1, EEF2K, EEPD1, EHHADH, EIF4G2, EMILIN2, EMILIN3, ENPP1, ENTREP1,
EP300, EPHA1, ERC2, ERG, FAM135B, FAM171A1, FAM184A, FAM50A, FANK1, FAP, FAT2, FAT3, FAT4, FBLN2, FBN1, FBXL15, FBXO10, FBXO17, FBXO3, FGF13, FH, FHAD1, FLG, FLNB, FLNC,
FMN1, FNBP1L, FNDC7, FOLH1B, FOLR3, FRMPD2, FRY, FUT9, FZD6, GALNT17, GALNT18, GALR1, GALR3, GARIN3, GASK1B, GDF15, GEN1, GFPT2, GIMAP7, GLB1L2, GLB1L3, GMFG, GMNC, GNAT3, GPAT3,
GPR158, GPR162, GPR27, GPR50, GPR63, GRIN2C, GRM7, GRN, GTF2A2, GTF3C1, GUCA1A, GUCY1A2, GYPA, GYS2, H2BC18, H6PD, HAL, HAO1, HCLS1, HDAC9, HECW1, HELZ, HEPACAM2, HEPHL1, HEXD,
HINFP, HIVEP1, HLA-E, HMCN1, HPSE2, HRG, HRH2, HSPA8, HTR7, HYDIN, ICAM3, IFI16, IFNK, IFT122, IL1R2, IL33R, IL36A, INPP4A, IPO4, IRAK1BP1, IRAK4, ITGA5, ITGAM, ITPR3, JCAD,
JMJD1C, JPH4, KCNA1, KCNH6, KCNH8, KCNJ12, KCNJ3, KCNMB3, KDM5D, KDM8, KIAA0232, KIAA1671, KIF1A, KIF20B, KIF26B, KIF3B, KIFC1, KIRREL1, KIT, KLC1, KLHL35, KLHL41, KRABD5, KREMEN2, KRT1,
KRT33A, KRT34, KRT5, KRTAP16-1, KRTAP21-2, KRTAP27-1, KRTAP4-6, KRTAP6-2, KRTCAP2, LAIR1, LAMA5, LARP7, LCP2, LCT, LDHA, LMTK2, LONRF2, LPA, LRFN5, LRP1, LRP1B, LRRC15, LRRC37A3, LRRC41, LRRC4C,
LRRC66, LRRIQ3, LY6G6C, MAGEA11, MAML3, MAP3K1, MARF1, MAST1, MDN1, METTL17, MGMT, MINPP1, MKS1, MKX, MLLT10, MMP13, MMP16, MMRN2, MORC4, MSH4, MSLNL, MSRB2, MSS51, MTCL1, MTERF4,
MUC12, MUC16, MUC17, MUC4, MUC6, MXRA5, MYB, MYF6, MYH10, MYH11, MYLK, MYO1A, NALCN, NAV1, NAV3, NBEA, NBPF14, NCAM1, NCKAP5L, NDNF, NEUROG1, NFE2L3, NHSL1, NICN1, NIN,
NLRC5, NLRP2, NLRP3, NOBOX, NOTCH2NLA, NPAS2, NPAS3, NPHS1, NPVF, NRAP, NRXN2, NSD1, NUDT1, NUP210L, NWD2, OBSCN, OGDH, OGG1, OMP, OPN4, OR13F1, OR2L1P, OR2T2, OR2T33, OR4A5,
OR4C13, OR4C15, OR4D5, OR4D9, OR4M2, OR4N5, OR56A1, OR5AC2, OR5D16, OR5K3, OR5T1, OR6T1, OR7G1, OR8H3, OR8J1, OR9K2, OR9Q2, OTOG, OXGR1, OXSR1, PACRG, PALMD, PAN3, PATL1, PCBP4,
PCCA, PCDH18, PCDH9, PCDHA3, PCDHAC1, PCDHB18P, PDE1C, PDE3B, PDHA2, PDS5B, PDZD2, PFKM, PHF2, PHF20, PHKB, PIF1, PIK3CG, PKHD1, PKN1, PLA2G2F, PLCB4, PLEKHA5, PLEKHH2, PLOD3, PLPP7,
PLPPR4, PLXNA4, POGK, POLE, POLI, POLQ, POM121, POMT2, POTEG, POTEH, POTEI, PPM1D, PPM1L, PPP2R2B, PRAME, PRELID3B, PREX1, PRICKLE1, PRKAA1, PRKACB, PRKG2, PROC, PRR14L, PRTFDC1, PTCHD3,
PTGER4, PTPN5, PTPRD, PUS7L, PXDN, RAB11FIP4, RAB33B, RAB3C, RAP1GDS1, RAPGEF4, RAPGEFL1, RASGEF1C, REC8, RELN, REPIN1, REXO1, RFPL2, RGS22, RHBG, RIN2, RINT1, RIPK4, RLF, RMDN1, RNF128,
RNF149, RNF213, ROBO2, ROBO3, RSAD2, RSL24D1, RYR1, RYR2, RYR3, S100A1, SACK1B, SALL2, SAMD9L, SAMSN1, SARS2, SBNO1, SCAF11, SCML4, SCN2A, SCNN1A, SCUBE3, SDC1, SDF4, SEC16A, SEC24C,
SELENOP, SEPTIN14, SEPTIN3, SERGEF, SERHL2, SERPINA10, SEZ6L, SH3GL2, SH3KBP1, SIDT2, SIGLEC1, SIGLEC10, SIGLEC12, SIGLEC16, SIMC1, SKAP2, SLAIN2, SLC11A2, SLC12A7, SLC15A1, SLC17A3, SLC25A19, SLC25A2, SLC25A36, SLC25A52,
SLC35F1, SLC35G5, SLC37A3, SLC5A1, SLC5A8, SLC66A1, SLC67A2, SLC7A13, SLC8A2, SLC9A1, SLC9A8, SLC9B1, SLCO2B1, SLIT3, SLITRK4, SLITRK5, SMARCA2, SMARCE1, SMC1B, SMG7, SMYD1, SNX14, SNX9, SORCS3, SORL1,
SOX17, SP6, SPAG6, SPATA18, SPATS2, SPATS2L, SPIC, SPOCK3, SPOP, SPRR1A, SPRR2A, SPTAN1, SPTBN2, SRCAP, SSH1, ST18, ST6GALNAC3, STARD8, STC2, STRIP2, STRN3, SULF2, SUSD5, SVIL, SYNE1,
SYNE3, SYT16, SYT8, TAF3, TAF9B, TBC1D7, TBC1D8, TBXA2R, TCF7L1, TDP2, TDRD1, TENT5D, TEX15, TFRC, THNSL2, THSD7B, THUMPD1, TKTL2, TLL1, TLR3, TM2D1, TMC1, TMEM52B, TMPRSS11E, TMTC1,
TNFSF11, TNXB, TOGARAM2, TP53, TPO, TRIM22, TRIM29, TRIM32, TRIM66, TRPC4AP, TRPC5, TRPV1, TRPV5, TRRAP, TSHZ2, TSHZ3, TTC9C, TTLL5, TTN, TTYH1, TTYH3, TUBGCP6, TUSC2, UBC, UBR4,
UPF1, UPK3BL1, USH2A, USP5, USP8, UVRAG, VCAM1, VEGFA, VIT, VPS13C, VSNL1, VWCE, WDR36, WDR87, WFS1, WHRN, WIPF2, WNK1, XIRP2, XPA, ZAP70, ZBED4, ZBP1, ZBTB6, ZDHHC11,
ZDHHC3, ZDHHC5, ZFHX4, ZFP64, ZFR, ZMIZ1, ZNF10, ZNF100, ZNF217, ZNF225, ZNF317, ZNF331, ZNF383, ZNF423, ZNF461, ZNF479, ZNF519, ZNF527, ZNF569, ZNF600, ZNF609, ZNF618, ZNF629, ZNF679, ZNF716,
ZNF804A, ZNF875, ZSCAN29, ZSWIM5, ZXDC

Gene set: NCI-H1648
disease: adenocarcinoma (lung primary) (Cell Line Ontology, CLO_0008006)
